negative regulation of macrophage derived foam cell differentiation
Homo sapiens, miEAA, miRPathDB GO Biological process mature

microRNAs (1):
hsa-miR-27a-5p
